Organism: Homo sapiens
Source: Harmonizome dataset Pathway Commons Protein-Protein Interactions
Set type: interacting protein
Association: protein-protein associations from low-throughput or high-throughput protein-protein interaction data
Measurement: association by data aggregation

Genes (80):
DES, CTSB, VAMP8, NDRG1, ABHD16A, GABARAP, ACO2, ANXA6, ACTG1, NDUFS8, FCGBP, SERPINF1, TRIM23, IGKC, PMS2, CKAP4, MAP2K6, ALDOA, FLNB, RPS5, PTGDS, PTP4A2, MYL6, UBC, SPTAN1,
CAB39L, SEC61A1, AGR2, COPA, PARVA, RPS2, ACER3, NCF4, SELENBP1, EXOC3, ELOB, ACTG2, RRBP1, NDFIP2, EEF2, RPS16, TMSB4X, ELOC, SLC25A23, MUC2, ASS1, PLPP2, GSTP1, HSD17B3, CAPN5,
TXN2, APRT, VPS51, ELP6, AIFM1, PTPRH, NONO, CKB, DDX47, TPRG1L, ARAF, SQSTM1, EEF1G, ABCC3, PARP12, NT5C3B, CLIC1, FBXO32, MLH1, IL20RA, CUL2, TAGLN, STAP2, RAPGEFL1, EIF2A,
RAD23B, FLNC, LGALS4, ANXA2, CUTA

Set: ZER1
zyg-11 related, cell cycle regulator. This gene encodes a subunit of an E3 ubiquitin ligase complex that may be involved in meiosis. The encoded protein contains three leucine-rich repeat motifs. [provided by RefSeq, Nov 2012] (NCBI Entrez Gene Database, 10444)
Link: http://www.ncbi.nlm.nih.gov/gene/10444
